microRNA set: Lrrc71
Species: Mus musculus
Database: miEAA, miRTarBase mature

microRNAs (14):
mmu-miR-466e-3p, mmu-miR-410-3p, mmu-miR-297b-3p, mmu-miR-344e-3p, mmu-miR-467g, mmu-miR-669m-3p, mmu-miR-374b-5p, mmu-miR-466l-3p, mmu-miR-466n-3p, mmu-miR-669f-3p, mmu-miR-344d-3p, mmu-miR-466d-3p, mmu-miR-369-3p, mmu-miR-466a-3p
